Organism: Homo sapiens
Source: Harmonizome dataset PFOCR Pathway Figure Associations 2024
Set type: pathway
Association: protein-pathway associations extracted from figures in published literature
Measurement: association by literature curation

Genes (20):
CEBPD, FASN, GPX4, HIF1A, RHBDF1, SIRT1, SNX8, TAB2, TAB3, TNIP3, TRIM16, TRIM21, TRIM24, TRIM26, TRIM31, TRIM38, TRIM59, TRIM65, TRIM67, TRIM8

Gene list: PMC11352684__F4
TRIM proteins in the cellular signaling pathway of MAFLD (Pathway Figure Optical Character Recognition, )
Study: PMC11352684
Link: https://pfocr.wikipathways.org/figures/PMC11352684__F4.html
